Organism: Gallus gallus
Source: Gene Ontology annotations (part 2 of 2)
Aspect: cellular component
Further genes annotated only to more specific terms: 683
Evidence codes: EXP inferred from experiment; IBA biological aspect of ancestor; IC inferred by curator; IDA direct assay; IEA electronic annotation; IMP mutant phenotype; ISA sequence alignment; ISS sequence or structural similarity; TAS traceable author statement

Genes annotated directly: is active in, IBA, continued:
BUB1 BUB1B C11orf58 C2orf42 CALB1 CALM1 CALM2 CALML3 CARF CCDC124 CCDC59 CCDC69 CCDC82 CCNA1 CCNB1 CCNG1 CCNI CCNI2 CCNJ CCNJL CCNO CDIP1 CDK12 CDK13 CDK15
CDK17 CDK3 CDKL1 CETN2 CETN4 CHCHD10 CHM CIART CKS1B CKS2 CLIP1 CLIP2 CLIP4 CLUL1 CNPPD1 CPEB1 CRABP1 CREBRF CSNK1A1 CSNK1D CSNK1E CSNK1G1 CSNK1G2 DAPK1 DAPK2
DAW1 DCUN1D2 DDIAS DDX10 DDX3X DDX4 DDX46 DDX49 DDX51 DET1 DHX30 DICER1 DNASE1 DNASE1L2 DROSHA EIF2AK1 EIF2AK2 EIF2AK3 EIF2AK4 EIF4B EIF4H ENDOG EXD2 EXOG FABP
FABP2 FABP3 FABP5 FABP7 FABP9 FAM172BP FBXO43 FIGN FIGNL2 FMN2 GCNA GEMIN5 GLRX3 GPATCH1 GPATCH2L GPATCH8 HACE1 HDGF HENMT1 HINT1 HNRNPK HSPA13 HSPA14 HSPA4 HSPB2
ILKAP IPO4 IRAK2 ITPA ITPKA JADE2 JMJD4 JMY KCNIP3 KIAA1614 KIF11 KIF20AL KNL1 KPNA3 KPNA6 LBFABP LIMK2 LIMO1 LIN28B LMO4 LOC100857512 LOC100858386 LOC101747338 LOC101747452 LOC101747625
LOC101748630 LOC101749299 LOC101750143 LOC107052489 LOC107054634 LOC107055494 LOC112530071 LOC112532918 LOC121107750 LOC121108666 LOC121109261 LOC121112228 LOC395100 LOC419074 LOC420965 LOC423240 LOC423499 LOC426355 LOC427783 LOC429032 LOC769510 LPIN1 LPIN2 LRRFIP1 LTV1
MAPK10 MAPK11 MAPK12 MAPK13 MAPK8 MAPK9 MDFIC2 MIDN MKNK1 MKNK2 MOB1A MOB3A MOB3B MOB3C MRNIP MRPL44 MT3 MT4 MX1 MYRFL N4BP2L2 NCAPG NEDD8 NEK2 NGLY1
NKTR NOS1 NOS2 NSMCE3 NUDT4 OAZ1 OAZ2 OPTN OXR1 PAAF1 PABIR2 PABPC1 PABPC1L PADI3 PAFAH1B1 PALD1 PANK4 PARD6A PATL1 PAXX PCBP3 PCBP4 PDCD2 PGBD5 PHF2
PHF24 PHLDA1 PIEZO1 PIN1 PIN4 PKIA PKIB PLA2G4A PLK2 PLK4 PNLDC1 PNO1 POMP PP2D1 PPCS PPEF1 PPEF2 PPIF PPIG PPM1B PPM1F PPP1R8 PPP2R5A PPP2R5E PPP6R2
PPP6R3 PRKAB1 PRKACB PRKAG2 PRMT2IP PRMT9 PRR7 PSMD1 PSMD13 PSMD14 PSMD4 PSMD6 PSMD8 PSMD9 PSPC1 PTGES3 PTGES3L PTPN12 PTPN2 PTTG1IP2 PUS7L RAD54B RAI2 RALYL RBBP6
RBM15B RBM26 RBM27 RBMS1 RBMS2 RBMS3 RBP1 RBP2 RCAN3 RESF1 REXO5 RGNL RGS14 RIOK2 RNASEH1 RPS3 RRN3 RSPH1 RTFDC1 SBNO2 SCNM1 SENP1 SENP2 SIRT3 SKP1
SLC4A1AP SLF2 SMARCD2 SPRN SRRD SRSF6 STK35 STOX2 SUMO3 SWT1 SYNPO SYNPO2 SYNPO2L TALDO1 TARBP2 TCERG1L TESK1 TESK2 THAP8 THUMPD1 TLDC1 TLDC2 TMA16 TOB2 TOP3A
TRAIP TRDMT1 TRMT10B TRMT10C TRRAP TSR3 TTBK1 TTK UBA6 UBA7 UBE2V2 UBE3D UBN2 URM1 USP12-like USP13 USP20 USP24 USP30 USP35 USP38 USP40 USP42 USP5 USP9
VRK3 WBP2NL WDR70 WTIP XRN1 XRRA1 YBX3 YOD1 ZBTB11 ZC3H11A ZC3H12B ZC3H12C ZC3H12D ZNF518A ZNF518B ZNF608 ZNF646 ZNF804B ZNF827 ZNF830 ZNHIT6

Genes annotated directly: located in, IEA (1843):
ZRSR2, ZMAT5, TWIST3, SURF6, TRIP12, ESYT1, ASB10, BCAS2, CLNS1A, A0A8V0Z9W4, CAMKK2, ADARB1, TBC1D1, A0A8V1A2C3, SPMIP6, ELAC2, ZC3H6, LOC101751955, INTS12, C2H8ORF46, KANSL2, MLXIPL, MDM2, A0A8V0ZGC6, TUB,
UBR2, NIF3L1, PSMA6, C1D, CBX3, MCRS1, SESN4, GTF2H2, TTF1, MED31, NME7, PAPD4, A0A8V0XZ70, CLSPN, SUPT6H, SFMBT2, IMPDH2, CENPE, FGF10, A0A8V0Y7Q6, MDM4, PREB, LOC107057197, SNRNP40, TERF2,
PLEKHA2, SUDS3, MIER3, EAF2, AGL, FHL3, CTR9, SVIL, MED10, POLA1, PPM1D, LOC121108667, USP15, ASPA, HDLBP, FKBP8, A0A8V0XTI2, MBNL3, NDRG1, STK36, SMARCC2, LOC107049457, SMAD4, CRYM, GVINP1,
PISD, DRGX, MED9, CNOT8, RPP25, NIPBLZ, CERS6, NSRP1, DHX15, MCM10, CLIC2, RBM14, RBKS, A0A8V0Y249, MINDY3, DAZL, RPL4, TCF4, EXOSC6, LOC121107214, AK6, ARID1B, NUMA1, ZC3H7A, HAPSTR1,
SUGP1, PCID2, HTRA2, KANSL1, BABAM1, TAF4, P40666, CPSF3, HIP1, SRRM1, IVNS1ABP, A0A8V0Y2Y5, FGFR1, A0A8V0XJ90, DFFA, S100A4, PLSCR1, COPS8, NUF2, YY2, TWIST2, ALX4, EXOSC2, TCEA1, SNRNP27,
FBXL3, MAB21L2, AQP1, ZNF276, HNRNPA2B1, HMOX1, RALGAPA1, P40671, CDC5L, CRABP2, EMP2, A0A8V0XYA7, CHUK, DLX1, A0A8V0ZSL5, TAX1BP3, TRIM41, TEAD1, FBXO11, CATIP, RGS20, FAM129B, GINS2, OGDH, MEX3B,
EZH2, NTMT1, RAD50, LOC428778, TERT, ICE2, MICAL2, SF3A3, HLX, PDCD11, PTPRN, POU4F2, LAMB1, RPSA2, TOR1B, IPO11, BUD31, UHRF2, PATZ1, MLLT11, UBE2O, DCP1A, HNRNPA1, RPL23A, INTS8,
SF3B6, RNF14, S100A11, CEP57, UTP18, HOXD1, NAA30, SELENBP1, A0A8V0YCN8, PIBF1, CDC16, ACBD6, GEMIN2, HINT3, MAD2L1, UNC45A, DACT1, ANKRD17, A0A8V0Y3P4, CMIP, FKBP5, PLIN2, ARHGDIA, FBXO25, INTS4,
NPLOC4, PTPN23, NPM3, BOP1, CTNNBL1, TCIRG1, BLZF1, PIF1, PSMB1, BBS4, RNGTT, MED22, TADA1, PSMC5, MSL3, HCLS1, PIERCE1, MLKL, THOC2, SPEG, ZNF740, CRADD, NHEJ1, TYK2, RGS8,
SKAP1, ARPC1A, GPKOW, PRDM8, GADD45G, MED12L, POLD1, LMO2, ID4, INPP5K, SPRY2, STK3, EMX1, C1orf106, ADIRF, PPP1R16B, EVC2, ZMAT4, SRSF7, ERCC5, DIP2B, RBM23, STRIP1, SGO2, RYK,
A0A8V0X304, CWC15, METTL10, HSPA12A, SPO11, DEK, MAX, CDK5RAP3, A0A8V0YNK0, TSC2, ZNF639, ASCL4, AKAP7, N6AMT1, ZMYM3, A0A8V0ZRA9, LSM4, CBX8, SIAH1, A0A8V0Y0Q4, LOXL3, ERCC6L2, CPSF4, SMG7, ZCCHC8,
SLC39A11, EEF1A1, AIFM1, FZR1, PHF5A, MED4, DCAF6, MEIOB, SART3, SAV1, A0A8V0X4X8, LOC101751545, NUAK1, SLC11A2, INTS3, P40669, GYG1, PKLR, TOR1A, ZNF628, ZNF532, IKBKAP, LOC100857859, ARL2BP, A0A8V0X3I0,
TEAD4, ZFP92, NPM2, SPATA5, ANKK1, GRAP2, CERS5, OTP, RIDA, A0A8V0YTN5, WWP2, INTS6, TAF1, PARP4, ELP6, CIAPIN1, UBQLN4, BCLAF3, SUZ12, RGL4, KIF4B, RAD23A, OBSL1, BRMS1L, MAT2B,
BICRA, ZNF592, NKX2-1, SNAPC3, SEPSECS, CDX4, ERRFI1, RNMT, MTA1, TJP2, RPL6, STARD9, ANKRD6, ETV6, MSL1, CERS2, WDR77, PTPN6, CCDC89, VGLL4, CENPN, C2H6orf52, GTF2E1, CENPL, ADAP1,
CFAP68, TFAM, SFN, WDTC1, ARHGAP39L, SAAL1, PPIL2, GSK3A, TBPL2, XPO6, DUSP8, EED, ZMIZ1, SYF2, SNRPB2, ITGB1BP1, DBF4, SDCBP, ZNF541, STC1, PCGF1, RRP12, SSBP4, POLR3K, NUP205,
EP400, NUDT1, MIDEAS, PFN3, BCLAF1, P40667, MOCS2, UBP1, SIK1, A0A8V1ADT8, LRWD1, YTHDF2, TPX2, MNS1, GLRX2, HSF5, HCFC2, NR3C2, AEBP2, A0A8V0XUF3, DUSP26, CLIC3, SAP130, A0A8V0Y5H4, CUL2,
KAT14, SETBP1, ORC2, CUTC, HIRA, NR4A2, BCAS3, UCKL1, NOCT, BIRC5, ANKRD16, WBSCR27, CREBZF, CC2D1B, NEDD9, KHDRBS2, A0A8V0XYH9, ZNF521, MED16, NUSAP1, A0A8V0Y3D2, RPA2, A0A8V0Y2U6, A0A8V0XVJ6, EXOSC10,
DLST, A0A8V0XYK7, A0A8V0Y811, HOXD4, RARS, YAE1D1, PDZD7, TTC3, A0A8V0X3P4, KCTD15, PREP, A0A8V0XKM4, NCOR2, NABP1, PRPF4, UHRF1, LYAR, P40668, DPF2, PIP5K1A, CCDC9, DHX32, SRSF5, FHL1, PAX3,
ASCC2, SAP30, CGRRF1, MPHOSPH10, PSMC3, PPID, E2F2, PDZD2, TAF9, AATF, IER5, SP1, PINK1, POU3F1, HDAC8, TAF13, ANKRD11, NIPBL, SERTAD4, LPP, POLD4, BAZ1A, COPS4, RECQL, A0A8V0X2J5,
NEK6, C1QBP, MAML3, MYLK2, TSLIG3B, SSU72, RFWD3, TCF7L1, TOR1AIP1, TRERF1, LOC422901, PHF21A, RANBP3, HELB, MTA2, BCL2, AQR, CBX6, KLF15, FTSJ3, UBE2B, LARP7, XPOT, MED29, ZNF606,
HDX, PIK3R2, POLR3H, JMJD1C, PLEKHA1, FBXL5, DUSP11RC1I, RAD21L1, ASXL1, TRAF4, PLTP, ANKRD54, WDR43, A0A8V0ZZT9, GRK5, A0A8V0XYB6, HNRNPAB, ACTR8, TFAP2A, SETD5, E2F5, RCOR1, ELAVL1, PRSS23, RWDD3,
TMPO, GCDH, A0A8V0Y1R2, A0A8V0XSS0, MED18, EIF2S1, SF3A1, A0A8V0YDX3, ARID4A, NAA10, TXNL1, CHTF8, PARK2, A0A8V1A2Z2, A0A8V1A2V2, STK40, DDX41, A0A8V0ZGA5, HECA, ANAPC1, WBP11, MED1L, C1orf174, APPL1, TRA2B,
DBF4B, TXNDC9, DUSP10, AMIGO2, STAG1, SH3BGRL3, COPS2, A0A8V0ZG44, HSFX5, A0A8V0YLR7, RALGAPA2, PES1, CNOT6L, ZCCHC7, POLR1A, PICALM, PPWD1, RAP1GDS1, EAF1, ZC3H15, EPS15L1, PRKCE, GADD45A, A0A8V0X293, HAT1,
MLLT1, AGBL5, REC8, GRM1, KMT2C, LSM6, LOC121107213, RAD51C, CREBBP, HEY2, ARIH2, NUP43, MGRN1, WDR11, KAT2A, TRIM63, CEP290, LOC430766, CNOT7, RALBP1, PARVA, NFILZ, PYGO1, A0A8V0Y3C2, DMAP1,
HARBI1, GTF3C5, METTL6, PNN, CLDN19, CWF19L1, CAMKK1, RBM45, FRMPD2, TASOR2, FSTL3, FANCA, HOXA4, TAF5L, A0A8V0ZKV7, POT1, SNRPD1, POLR3A, CNOT1, EML3, MIS18BP1, TK1, POU4F1L, DGCR8, A0A8V0XTQ2,
DLC1, SGO1, MAP1S, PIK3C2B, FBXO22, ASCL1, ARHGAP35, HDAC9, CEBPG, POLR2K, MBD2, LOC769000, SKIV2L2, A0A8V0YXK2, HTT, SNAPC5, A0A8V0X772, RPS6KA2, TAGLN3, RGS12, PSMB3, YWHAQ, OLFM2, UBE2K, VCPIP1,
ENY2, E2F3, ZBTB44, RNASEH2B, AFMID, MED20, UMPS, STK38, LOC107054982, MNR2, KCTD10, LOC424727, A0A8V1AMD1, SRSF1, ZFR2, STN1, PIK3R1, LOC100857850, CDCA9, SNRPD2, SIN3A, ERBB2, CRCP, DNAJC2, TTC37,
SRGAP2, MAML2, POLN, TAF4B, NEMF, CPSF2, A0A8V0XZG3, SATB2, A0A8V0XYQ4, ZBTB25, VPS4B, RAX, FAM110A, TNIP1, CREB3L2, DNAJA1, SMN, RUVBL1, IDE, HERC2, SNRNP35, PTPRE, NOB1, PFKM, MTAP,
LOC107051715, SIX1, BIN1, UCHL5, EIF4EBP3, LYN, ELOB, SMYD1, SMC3, CTC1, NOP2, RSL24D1, ASAH1, NUDT21, A0A8V0Y0W1, ZNF143, SF3B4, PKN2, GATAD2B, ALKBH5, FIRRM, ZNF302, ASXL2, USP3, A0A8V0Y0B1,
SNTG1, CIB1, OTUD5, APC, PRKCZ, TAF1D, CBFB, RAD21, IMP3, PRKCD, TRIM25, INTS13, PSMC3IP, C3orf38, SIX6, NUDCD1, LOC768589, RAD51D, ZNF710, DDX20, FAM214B, IL16, S100A1, A0A8V0YZ16, RHOC,
TCF7, PICALML, TFDP2, TRIM32, MBD3, CWC25, UBAP2L, RPP25L, TNIK, SNCA, CERS4L, STYX, TFAP2B, SLC5A5, ITPR3, POLR2J, ALDH7A1, NEK1, LOC107051449, SEPTIN7, METTL4, A0A8V0Y3P0, ZCRB1, POLR2B, A0A8V0X4X9,
HDAC10, DYNC1I1, POLR2E, A0A8V0Y346, PLD4, CDK5R1, SOX13, DNAJC1, SFSWAP, ING2, ZNF346, POLE3, LONP2, TRIM54, EIF1, RAVER2, KAT7, PLCD4, GYG2, XPO7, LOC121112235, MEX3A, TBLX1, A0A8V0ZIA6, TUBD1,
NFRKB, GZMA, NDUFAF3, USP16, MEOX1, RBL1, ZNF488, RPS3A, SNRPD3, MKRN2, SLC7A6OS, SIM2, HMGB3, PTGES2, SOCS7, A0A8V0Y5T9, FIP1L1L, JAK1, SARS1, CBWD1, SPIN1, ATF1, ITCH, ASH2L, A0A8V0Z9H7,
CWF19L2, CAD, SREK1, SERPINB10B, NUCKS1, TFAP2E, CSTF1, SIAH2, USP45, HORMAD2, THAP12, PSMC6, HEXDC, RNF10, ACSS2, NUTF2, GPN1, ELP4, IPO9, A0A8V0YCN1, A0A8V0Y036, ZBTB26, PTK2, PPP4R3A, RPL15,
INO80, FAM46B, A0A8V0XVI6, NOS3, TCEB3, DHCR24, ZNFY3, CENPI, LIN54, PRKX, NFYA, TJP3, A0A8V0X9V7, SVEP1, CBX2, CBX7, KIF14, E2F7, FOXN3, TMUB1, USP8, PPM1H, DLX3, ORC4, MOSPD1,
SMARCAL1, NME8, RPA3, A0A8V0X885, BMS1, TRA2A, TMEM115, TSEN2, FAM107A, ARHGAP39, A0A8V0X6G2, WDR12, POU3F3, HSPB3, PLEKHO1, OBSCN, MED13, PDPK1, TCF3, A0A8V0ZQH1, CPNE3, NCBP2, SUFU, MAU2, NUP160,
AGFG1, CDC45, KLF13, NFYC, SIN3B, KDM6A, SKP2, HSFX4, APP, TFIP11, WDR5B, TNNI3K, SDE2, CCDC94, ZSWIM1, WASL, UBE3A, AES, CECR2, TRAF6, POU6F2, DDX54, DZIP1, LRRC27, CDKN2AIP,
MIPOL1, MED7, BRAF, ZMAT2, RNF11, TLE4, CRTC1, DNAJA3, ARHGAP19, TOPBP1, A0A8V0Y2T6, RAB28, RAD9A, GATAD2A, ZFP36L2, SNRK, A0A8V0XZ92, AFF4, NASP, SF3B5, DUS1L, TATDN1, TOPORS, TXNL4A, A0A8V0X1H8,
NAV2, EIF3E, RAD51B, RBM25, WDHD1, LOC121108097, PPP1R7, EPC2, TNFAIP1, TCF12, A0A3Q3B2P0, ZNF507, ERGIC2, LOC107053919, HSFX2, SNAPC4, PITPNA, HEXIM1, A0A8V0Y4F9, CPSF1, SCRT2, GPN3, ERCC3, FAM193A, C2orf49,
ANAPC7, CSE1L, NEDD4, SETX, STAU2, A0A8V0ZWT4, NOL10, PRDM4, RAB33A, NR2C1, ARID1A, FST, ASB7, NMNAT3, CNOT11, POLR3B, TNPO1, KDM3B, FOXL2, MED21, UBASH3A, GADD45GIP1, SNRPA1, RNF34, COPS7B,
POU2AF1, RMI1, PRDM11, CNOT10, RGS13, MMS19, OSER1, CENPO, PCGF2, VPS37A, MED8, ZZZ3, NOL7, WBSCR22, ZNHIT3, CBX5, ID1, LOC427010, SF3A2, EEFSEC, CAPG, A0A8V0XCZ1, CENPM, CUEDC2, FUNDC2,
XPA, UBQLN1, MEX3D, WDFY1, ZNF512, EIF4E, RSPO1, ZNFB1, FHOD1, CASC3, DKC1, CWC27, CBX1, TADA3, LOC107050768, MTMR2, ASH1L, BCL2L15, CRHBP, TAF3, KMT2A, PUF60, EXOSC8, MCM5, LOC426615,
A0A8V0XTN3, NR5A1, EBF3, ERICH6, DLG1, CCS, GSKIP, GTF3C6, SH3BP4, OLA1, ZAP1, NCOR1, STAMBP, EIF2B5, RBM12, MED23, SNF8, CIBAR1, UPF1, RAMAC, PARPBP, GTF2H1, NOTCH1, A0A8V0YDX6, COPS9,
PAN2, LMNB1, NUB1, KMT2E, XRCC4, LACC1, RNF126, PCNP, PRC1, A0A8V0XY30, ZNF618, MGMT, P40670, HMG20B, IPO13, LRRC10, RDM1, PDCD6, NHP2, U2AF1, BARX2, PLCB1, EIF4G1, TH, A0A8V0Z0X1,
JDP2, KDR, CPLX2, EMX2, RNPS1, A0A8V0XZU9, SRP54, CDC26, PSMD10, MED14, SNRPF, STRADB, TAF12, ZMYND11, TWISTNB, IFT27, LOC121107581, SOX18, RPL5, A0A8V0ZUU8, SERPINB10A, PAF1, METTL11B, TPRKB, LOC100858984,
CTDSP1, RBM17, PPM1A, TPR, POLR2D, AFF3, MBIP, ITGB3BP, LOC100858742, SMARCE1, ZMYM2, PRKAA2, TOP1, MED13L, DERA, CHD9, FBXO7, LOC121111906, A0A8V0YHG7, RCC2, C9orf72, CDCA8, PBRM1, SCML2, LOC425347,
NEUROG1, CINP, LIN9, RAD23B, SCAI, DNAJB2, USP49, CAMK4L, A0A8V0ZDM1, ABL1, PBX3, HES4, SPATA22, TNNI2, UNCX, PTPN14, MIER2, TCF25, FKTN, GCAT, TRPS1, PPP1R36, LUZP1, HYPK, IRAK1BP1,
ITGB3, PKN3, PHF20, BUB3, HDGFRP3, CNOT4, RPRD1B, CASK, DPY30, LRR1, MSANTD4, SMAD7B, METTL13, ADRA1B, PHLPP2, SNRPC, PFDN4, PKD1, MIF4GD, COMMD1, AP5Z1, DYNLT3, CCDC160, A0A8V0XUV6, POLR2F,
LRRC41, UPRT, EHF, DCP1B, MED26, CDKL5, PCGF3, EXOSC5, NOL11, CBS, DDX24, TBPL1, SH3RF2, FKBP4, BRCA1, SPDL1, TRADD, TCF7L2, RPAP1, BRD8, DLX4, NCOA1, CTNNA1, STRBP, A0A8V0Y6P7,
POLR3F, ZNF318, LOC100859273, SRSF7L, SESN1, LSM5, TRIM8, ALOX5, TEAD3, A0A8V0XX46, COIL, LOC426514, NAA50, EIF3K, USP44, NFYB, WWTR1, CREB5, IKZF3, ANAPC4, NOC3L, MIS12, ALKBH2, MED27, TARSL2,
GTF2E2, CCNE2, ZYX, GTF2B, MVB12B, SP2, A0A8V0Y7K1, SIRAL1, FAM102A, CENPK, BHLHE23, SMG5, ADAM19, POP4, LSM8, ACAD9, RUFY2, RBPMS, SLX4, KANSL3, TRMT5, UBASH3B, RB1CC1, USF1, DIS3,
JMJD7, ACACB, WDR33, YWHAB, POLE, A0A8V0XZC8, CDADC1, ILF2, APLP2, AHCTF1, CSRP2, NAA20, NACC2, NRDE2, DRG2, RORA, CTBPL, A0A8V0ZCT8, WWC1, A0A8V0XZ90, A0A8V0X2U7, NUP98, TAF8, GEMIN8, UBB,
ACD, TBL1XR1, OTUD4, NOX4, TROVE2, CDC27, POLR1B, NAF1, ETV1, SBDS, CDC14B, CPNE2, TIA1, MAP3K20, CD74, PRKCB, DHX33, PMCH, TAF2, GINS1, DTNBP1, PCGF6, HELZ, IKBKE, RANBP3L,
MN1, A0A8V0YZV8, POLE2, UBE4B, TRIM23, ZNF467, VIRMA, NUP35, MAML1, HELLS, ESF1, MTF1, PTRF, DTX3L, PYGO2, ITK, EPM2A, KDM1B, WWOX, RAD9B, ARPC3, A0A8V0XUT2, ZBED4, ACTL6A, DCUN1D4,
LOC121107545, THOC7, MED19, GPER1, MINA, LEUTX, RMP24, PPIL1, POLR2H, RSRP1, PIK3C2A, ARL2BPL, TNK2, SMC2, UTP3, ZW10, PLAA, LOC112530287, CTNNBIP1, PSME4, FIP1L1, LEF1, EP300, FER, SESN3,
ESRP1, MICAL3, HORMAD1, CALR, IRX5, LOC121108244, NAMPTP1, DR1, BTAF1, PRPF4B, CNOT6, SRFBP1, RCOR3, QRICH1, MSI1, FGFR2, TP63, PASD1, LOC121108224, BANP, ASCL2, C9orf78, TCEA2, HOXB8, NR2E3,
STK24, PLRG1, ERBB4, ZBTB20, GABPA, PDC, ELP2, NCAPD3, ENOPH1, SQSTM1, NR1H4, CREM, TCTEX1D4, SMURF2, NCAPD2, RNF2, CENPC, DGKI, RAC1, POLR2C, MGEA5, SHPRH, PRDX6, POLR2A, DGKZ,
CDC14A, RNPC3, SNRPGP15, PAPSS1, A0A8V0XYT3, PPM1G, MIER1, P40665, LOC121112994, ATE1, HMGXB3, PPP4R3B, ELL2, SGTA, RGS7, A0A8V0XW40, THUMPD2, KIF2C, RBBP8, CHMP7, UTP6, A0A8V0Z6Z5, THRAP3, ZBTB34, A0A8V0XSV3,
PCF11, MRGBP, CLIC4, NKRF, BPTF, SYCE2, KRT17, IPO8, NUBP2, FBP1, CSTF2, DGKQ, CACTIN, PRKD1, ANP32A, GTF2A1L, RNF4, RPS13, LHPP, FBP2, WDR62, RCC1, POLR3E, MFAP3L, A0A8V0Z5C8,
A0A8V0ZS51, CASP2, METTL21C, A0A8V0Y399, SEPHS1, ASXL3, NARF, KHDRBS3, RPS27L, FAAP100, FASLG, A0A8V0YFC9, WTAP, DNAJC7, FTSJ1, RPAIN, CEP43, P15340, DFFB, RMI2, GEN1, SH3BP1, HOXB4, A0A8V0ZM31, POLA2,
DLD, PBX1, RSF1, SPSB3, EXOSC3, NUBP1, DSP, INPPL1A, PKDREJ, RBMXL1, PA2G4, PPIE, UPF3B, NR2C2, SMAD10, DNAJA4, TRIM28, ADAR, MCL1, MNAT1, NR2C2AP, SEPTIN2, ZBTB24, HPSE, CERS4,
SPTBN1, KBTBD2, MAK, MLXIP, COXFA4L3, UPF3A, XRCC3, CHAMP1, PLEKHF1, RPS7, TERF1, POP1, BHLHA9, NRF1, REXO2, MED15, PRPF38B, A0A8V0X4Y2, LOC100859084, POLR2L, BCL9L, PITX3, PHLPP1, VEZT, INPPL1B,
RTF1, EXOSC1, NELFB, A0A8V0YJ04, SACS, E2F8, AKAP17A, SMG6, P84553, CRNKL1, A0A8V0Y231, ARL4A, A0A8V0YA49, MRI1, TAF10, SUGP2, HMGXB4, PTK2B, TAF11, A0A8V0ZBY8, FANCF, LOC121109895, KMT2D, RTKN2, ZNF821,
FERMT2, ARMC8, TYMS, GCK, NOTCH2, GNB5, A0A8V0YNX2, SUN1, H1-10, POLD2, CIDEA, PIM1, RTRAF, A0A8V0XCL3, ESRRB, EPAS1, POU4F3, YWHAG, A0A8V0XXZ9, GZF1, A0A8V0Y5E7, MYBBP1A, SNW1, POLR1C, LOC107051197,
RAPGEF1, GINS3, BCL9, TRIM55, ZNF384, CPNE7, HNRNPA3, RGS19, INPP4A, ALG3, TAF5, IGF2R, SLBP, HOXB5, ARPC1B, DNAJB5, NRBF2, BAZ1B, APAF1, LOC107051263, NUFIP2, A0A8V0ZNI0, SMAD9, A0A8V1A352, A0A8V0Y6I6,
HDAC11, SET, DNAJC17, EBF1, CDC40, CERS3, PAN3, RBM8A, GPATCH3, HOXD12, TOP1MT, GNA13, PIAS4, RPE65, KLF3, NFU1, XRCC5, TELO2, SLC30A9, GFI1B, LOC776992, DHX8, WDR37, PPARD, FANCC,
MED12, NOC2L, SFRP4, A0A8V0XSV8, CSTF3, YWHAZ, LEO1, EDC4, NF2, POLR3G, SPIC, NAA15, TASOR, ARID2, SPIN1L, SMAD1, CYLY, UBA2, PSMC1, PPT1, ZNF704, RYBP, RAB3IP, GPS1, PRAG1,
RSBN1L, SF3B1, PAPD7, HIPK1, MBTD1, IKZF2, HUS1, CPNE1, IPO7, CHST4, SPC25, CEP164, CPSF7, MRPL19, PCGF5, CTDP1, GTF2F2, ORC5, GTF2H3, HNRNPH3, MED28, EME1, PRKCI, SMAD2, THOC5,
JUND, SMARCC1, INTS5, CDK2AP1, APPL2, PCASP1, DPF1, HOXC12, MYPN, POLR3GL, BARD1, ZNF131, E2F6, MTA3, STK17B, PSEN1, TEN1, SUPT3H, ORC6, A0A8V0XT48, EPC1, CREB1, CAMKMT, POLDIP2, COPS5,
LSM11, RPS6KA5, RAG2, ARK2N, LOC421892, GH, TFDP1, CMTR2, POLR3C, LOC425662, POU3F4, CAMK1D, DRG1, A0A8V1AD62, NPEPPS, DIAPH3, MAP2K1, TIAL1, CASP8, RUNX1T1, FHL5, LOC117654556, A0A8V0YTP2, AZIN1, BEND2,
SHOX2, LOC100859314, LOC107049147, UPF2, OCRL, FLT4, NMNAT1, UIMC1, NCOA6, FLAD1, DBX2, USP31, DGCR14, ST18, CTDSPL, HPD, RAD1, MED30, IKZF4, STAP1, VHL, RFX3, ALKBH3, POU2F1, DUSP23,
CTPS1, TCTN3, KAT2B, PRPF38A, ISY1, BRCC3, RAE1, TIMELESS, SUPT7L, NELFCD, PPP2R3C, HMBOX1, HTATSF1, TBX4, NIP7, BIVM, ALS2, SMPX, ANAPC16, NUDT12, TENM4, RBL2, ASPM, A0A8V0X8G5, SESN2,
PYROXD1, DUSP3, MORF4L1, TPP2, PPP2R5C, WAPL, MLLT3, SRSF2, KDM3A, CIAO2B, RRS1, SPI1, PRPF6, A0A8V0XBB3, TRAPPC12, ERCC4, HNRNPD, CNOT9, DCP2, TXK, VPS4A, MACO1, POU3F2, IFT74, EME2,
PRPF8, ROCK2, CAPN2, STEEP1, G3BP1, DMC1, A0A8V0XYT6, A0A8V0ZAS7, NABP2, A0A8V0ZF74, CITED2, RMDN3, CSRNP3, ZNF687, ORC3, WARS, TSSK6, DUSP21

Genes annotated directly: located in, IEA; ISS (105):
ACTN4 ACTR5 ANAPC5 BAP1 BRE BTK BUD13 CAPN3 CBLL1 CDC73 CFDP1 CHP1 CLOCK CNBP CPSF6 CTDSPL2 CTNNA2 CWC22 DDX1 DDX6 DNA2 DUSP29 EEF2 EFTUD2 EGFR
EPB41 ESRP2 EYA1 GCH1 GLYR1 GNAI1 GRB2 GTF2H5 HNRNPDL HSP90AB1 INIP INTS10 INTS2 JAK2 KHDC4 KLHL7 KRT14 LBR LIG4 LOXL2 MAGOH MCMBP MCRIP1 MED17 MED24
MMS22L MRE11 MYO6 MYSM1 NBN NFKBIA NOC4L NPAS2 NR5A2 NXT2 PARP1 PARP3 PHACTR1 PHB2 PHF20L1 PIK3R5 PIP4K2A POLD3 POU1F1 POU4F1 PRMT7 PRPF19 PRPF3 RB1 RBM22
RBPMS2 RGS17 RIOX1 RPA1 RPLP0 RPRD1A RPS6 SAXO6 SETD1A SFR1 SHOC2 SLC39A9 SLU7 SNUPN SSRP1 STK4 STRADA SUPT5H SUPV3L1 TARDBP TGM2 TIPIN UFL1 WBP4 WDR61
WDR82 XRCC6 YAP1 ZNF622 ZRANB2

Genes annotated directly: is active in, IEA (23):
RRM2 INTS1 PPHLN1 TRNT1 RNH1 ZBTB8OS INTS15 DNLZ NQO1 FBXO42 ENDOD1 WNK1 LOC107049895 STIP1 A0A8V0ZH27 HIGD2A DUT PAK2 NPR2 PPP2CA SCG5 PSMA2 TNRC18

Genes annotated directly: located in, IEA | is active in, IBA (8):
BARX1, FABP1, HMG20A, HMGN1, KIF18B, LOC101747587, PAX9, USP48

Genes annotated directly: is active in, IEA | located in, IEA (24):
- ELOF1 (elongation factor 1 homolog)
- KLHDC2 (kelch domain containing 2)
- RBM33 (RNA binding motif protein 33)
- XPO4 (exportin 4)
- SUPT4H1 (SPT4 homolog, DSIF elongation factor subunit)
- AHDC1 (AT-hook DNA binding motif containing 1)
- STRAP (serine/threonine kinase receptor associated protein)
- TSSC4 (tumor suppressing subtransferable candidate 4)
- FBXW7 (F-box and WD repeat domain containing 7)
- FBXO3 (F-box protein 3)
- TAF7 (TATA-box binding protein associated factor 7)
- HDAC7 (histone deacetylase 7)
- ZNF800 (zinc finger protein 800)
- OGT (O-linked N-acetylglucosamine (GlcNAc) transferase)
- PSMB2 (proteasome subunit beta 2)
- AMBRA1 (autophagy and beclin 1 regulator 1)
- MCRIP2 (MAPK regulated corepressor interacting protein 2)
- YTHDC1 (YTH domain containing 1)
- POLQ (DNA polymerase theta)
- OTUD3 (OTU deubiquitinase 3)
- ADARB2 (adenosine deaminase, RNA specific B2 (inactive))
- RNF7 (ring finger protein 7)
- NELFA (negative elongation factor complex member A)
- NELFE (negative elongation factor complex member E)

Genes annotated directly: is active in, IBA; IEA | located in, IEA (31):
- TLE3 (transducin like enhancer of split 3)
- FOXP2 (forkhead box P2)
- PSMA7 (proteasome subunit alpha 7)
- PRDM10 (PR domain 10)
- AKIRIN2 (akirin 2)
- MYF5 (myogenic factor 5)
- IWS1 (IWS1, SUPT6H interacting protein)
- STAT2 (signal transducer and activator of transcription 2)
- STAT6 (signal transducer and activator of transcription 6)
- NCAPG2 (non-SMC condensin II complex subunit G2)
- WEE1 (WEE1 G2 checkpoint kinase)
- CUL4B (cullin 4B)
- ELK3 (ELK3, ETS transcription factor)
- ZHX3 (zinc fingers and homeoboxes 3)
- RBX1 (ring-box 1)
- SMARCA1 (SWI/SNF related, matrix associated, actin dependent regulator of chromatin, subfamily a, member 1)
- ZFP91 (ZFP91 ZFP91 zinc finger protein)
- CUL5 (cullin 5)
- SHMT1 (serine hydroxymethyltransferase 1)
- RBM20 (RNA binding motif protein 20)
- L3MBTL3 (L3MBTL histone methyl-lysine binding protein 3)
- PSMB4 (proteasome subunit beta 4)
- ZNF652 (zinc finger protein 652)
- CDK9 (cyclin dependent kinase 9)
- HELQ (helicase, POLQ-like)
- STAT4 (signal transducer and activator of transcription 4)
- MACC1 (MACC1, MET transcriptional regulator)
- ARID3C (AT-rich interaction domain 3C)
- PSMA5 (proteasome subunit alpha 5)
- C2H8ORF76 (chromosome 2 open reading frame, human C8orf76)
- SNIP1 (Smad nuclear interacting protein 1)

Genes annotated directly: located in, ISS; IEA (60):
- ACTB (actin, beta)
- ACTR2 (ARP2 actin related protein 2)
- ACTR3 (ARP3 actin related protein 3 homolog)
- AIFM2 (apoptosis inducing factor, mitochondria associated 2)
- ARGLU1 (arginine and glutamate rich 1)
- ATOSA (atos homolog A)
- BMI1 (BMI1 proto-oncogene, polycomb ring finger)
- CASP6 (caspase 6)
- CFAP20 (cilia and flagella associated protein 20)
- CHEK1 (checkpoint kinase 1)
- COPS3 (COP9 signalosome subunit 3)
- CSNK2B (Casein kinase II subunit beta)
- CTPS2 (CTP synthase 2)
- DCAF12L2 (DDB1 and CUL4 associated factor 12 like 2)
- DCK (deoxycytidine kinase)
- DCK2 (deoxycytidine kinase 2)
- DNAJC27 (DnaJ heat shock protein family (Hsp40) member C27)
- DPF3 (double PHD fingers 3)
- DPH1 (diphthamide biosynthesis 1)
- EIF4A3 (eukaryotic translation initiation factor 4A3)
- EIF5A (eukaryotic translation initiation factor 5A)
- EIF5A2 (eukaryotic translation initiation factor 5A2)
- FAM46C (family with sequence similarity 46 member C)
- FAM60A (family with sequence similarity 60 member A)
- FYN (FYN proto-oncogene, Src family tyrosine kinase)
- HDAC4 (histone deacetylase 4)
- IKZF5 (IKAROS family zinc finger 5)
- ILK (integrin linked kinase)
- MAB21L1 (mab-21 like 1)
- MAPKAP1 (mitogen-activated protein kinase associated protein 1)
- MBNL1 (muscleblind like splicing regulator 1)
- MED1 (mediator complex subunit 1)
- MFAP1 (microfibrillar associated protein 1)
- MOV10 (Mov10 RISC complex RNA helicase)
- NDC80 (NDC80, kinetochore complex component)
- NF1 (neurofibromin 1)
- PCBD1 (pterin-4 alpha-carbinolamine dehydratase 1)
- PDLIM4 (PDZ and LIM domain 4)
- PHB (prohibitin)
- PMS2 (PMS1 homolog 2, mismatch repair system component)
- PRKRIP1 (PRKR interacting protein 1 (IL11 inducible))
- PTHLH (parathyroid hormone like hormone)
- RAD51 (RAD51 recombinase)
- RAD51AP1 (RAD51 associated protein 1)
- RAN (RAN, member RAS oncogene family)
- RBBP7 (RB binding protein 7, chromatin remodeling factor)
- RCJMB04_12m8
- SMU1 (DNA replication regulator and spliceosomal factor)
- SNRPE (small nuclear ribonucleoprotein polypeptide E)
- SNRPN (small nuclear ribonucleoprotein polypeptide N)
- SPAST (spastin)
- TBP (TATA-box binding protein)
- TCF21 (transcription factor 21)
- TDP2 (tyrosyl-DNA phosphodiesterase 2)
- TERF2IP (TERF2 interacting protein)
- TRAPPC2 (trafficking protein particle complex 2)
- UBA5 (ubiquitin like modifier activating enzyme 5)
- WDR48 (WD repeat domain 48)
- YWHAE (tyrosine 3-monooxygenase/tryptophan 5-monooxygenase activation protein epsilon)
- ZNF706 (zinc finger protein 706)

Genes annotated directly: is active in, IBA | located in, ISS; IEA (56):
- ZBTB7A (zinc finger and BTB domain containing 7A)
- LIMK1 (LIM domain kinase 1)
- DNTT (DNA nucleotidylexotransferase)
- DCUN1D1 (defective in cullin neddylation 1 domain containing 1)
- CCND1 (cyclin D1)
- C6orf106 (C6orf106 homolog)
- PABIR1 (PABIR family member 3)
- GID8 (GID complex subunit 8)
- HOPX (HOP homeobox)
- SOD1 (superoxide dismutase 1, soluble)
- ATF7IP (activating transcription factor 7 interacting protein)
- TSC22D1 (TSC22 domain family member 1)
- METTL14 (methyltransferase like 14)
- TCF15 (transcription factor 15 (basic helix-loop-helix))
- UBE2I (ubiquitin conjugating enzyme E2 I)
- DYRK2 (dual specificity tyrosine phosphorylation regulated kinase 2)
- ASCC3 (activating signal cointegrator 1 complex subunit 3)
- CAND1 (cullin associated and neddylation dissociated 1)
- TXN (thioredoxin)
- CCND2 (cyclin D2)
- FOXI3 (forkhead box I3)
- MSX1 (msh homeobox 1)
- ELP3 (elongator acetyltransferase complex subunit 3)
- ARB2A (ARB2 cotranscriptional regulator A)
- ANP32B (acidic (leucine-rich) nuclear phosphoprotein 32 family, member B)
- NCBP1 (nuclear cap binding protein subunit 1)
- LOC422214 (nuclear cap binding protein subunit 2, 20kDa)
- IRF8 (interferon regulatory factor 8)
- VSX2 (visual system homeobox 2)
- HIKESHI (Hikeshi, heat shock protein nuclear import factor)
- CARNMT1 (carnosine N-methyltransferase 1)
- IRF2 (interferon regulatory factor 2)
- USP7 (ubiquitin specific peptidase 7)
- CSNK2A1 (casein kinase 2 alpha 1)
- ATOH7 (atonal bHLH transcription factor 7)
- SUMO1 (small ubiquitin-like modifier 1)
- PITX1 (paired like homeodomain 1)
- MAD2L2 (mitotic arrest deficient 2 like 2)
- NSFL1C (NSFL1 cofactor)
- CSRP1 (cysteine and glycine rich protein 1)
- REV1 (REV1, DNA directed polymerase)
- AGTPBP1 (ATP/GTP binding protein 1)
- LDB1 (LIM domain binding 1)
- ATXN3 (ataxin 3)
- SAMHD1 (SAM and HD domain containing deoxynucleoside triphosphate triphosphohydrolase 1)
- BSX (brain specific homeobox)
- FLCN (folliculin)
- CDIN1 (CDAN1 interacting nuclease 1)
- ABITRAM (actin binding transcription modulator)
- LITAF (lipopolysaccharide induced TNF factor)
- PRIMPOL (primase and DNA directed polymerase)
- PLCZ1 (phospholipase C zeta 1)
- CHD7 (chromodomain helicase DNA binding protein 7)
- BRIP1 (BRCA1 interacting protein C-terminal helicase 1)
- GATA1 (GATA binding protein 1 (globin transcription factor 1))
- KPNA1 (karyopherin subunit alpha 1)

Genes annotated directly: is active in, IBA; ISS | located in, IEA; ISS (4):
- ZC3H14 (zinc finger CCCH-type containing 14)
- STAT3 (signal transducer and activator of transcription 3)
- DNMT1 (DNA methyltransferase 1)
- INTS11 (integrator complex subunit 11)

Genes annotated directly: located in, IEA; ISS | is active in, IBA (8):
CCNE1, SETD6, RBM24, PNRC2, CDK1, USP10, SBNO1, DNAJB6

Genes annotated directly: part of, IEA (6):
HAS3 HIGD1C NBEA PBK RGS4 SYNE2

Genes annotated directly: located in, IEA; ISS | is active in, ISS (4):
- INTS9 (integrator complex subunit 9)
- CASP7 (caspase 7)
- E2F1 (E2F transcription factor 1)
- INTS7 (integrator complex subunit 7)

Genes annotated directly: located in, ISS (4):
- PTPN11 (protein tyrosine phosphatase non-receptor type 11)
- HNRNPKL (heterogeneous nuclear ribonucleoprotein K like)
- RPL10L (ribosomal protein L10-like)
- NPM1 (nucleophosmin)

GO term: nucleus
A membrane-bounded organelle of eukaryotic cells in which chromosomes are housed and replicated. In most cells, the nucleus contains all of the cell's chromosomes except the organellar chromosomes, and is the site of RNA synthesis and processing. In some species, or in specialized cell types, RNA metabolism or DNA replication may be absent.
Identifier: GO:0005634
Synonyms: cell nucleus
Parent terms: is a intracellular membrane-bounded organelle
Child terms with annotated genes: nuclear envelope (291); nuclear microtubule (1); nuclear lumen (2371); nuclear inclusion body (8); germ cell nucleus (7); pronucleus (13); nuclear protein-containing complex (993)
